Organism: Mus musculus
Source: MSigDB 2026.2.Mm, Mammalian Phenotype Ontology

Members (9):
- Dgat1 (diacylglycerol O-acyltransferase 1)
- Edar (ectodysplasin-A receptor)
- Cav1 (caveolin 1, caveolae protein)
- Cbl (Cbl proto-oncogene)
- Cyp19a1 (cytochrome P450, family 19, subfamily a, polypeptide 1)
- Fgf10 (fibroblast growth factor 10)
- Esr1 (estrogen receptor 1 (alpha))
- Net1 (neuroepithelial cell transforming gene 1)
- Map3k14 (mitogen-activated protein kinase kinase kinase 14)

Gene set: MP_ABNORMAL_MAMMARY_FAT_PAD_MORPHOLOGY
any structural anomaly of the encapsulated adipose tissue associated with the mammary gland
Exact source: MP:0008904
